InterPro Predicted Protein Domain Annotations
Organism: Homo sapiens
Source: Harmonizome
Protein domains predicted for gene products based on sequence similarity to known domain signatures

DPY19L3 (Probable C-mannosyltransferase DPY19L3)
MICOS10 (Protein of unknown function DUF543)
NTSR1, NTSR2 (Neurotensin receptor)
FSCN1, FSCN2, FSCN3 (Fascin domain)
CD93, THBD (Thrombomodulin)
BRCA2 (BRCA2, oligonucleotide/oligosaccharide-binding 1)
LARP1, LARP1B (Protein of unknown function DM15)
TSC22D1, TSC22D2, TSC22D3, TSC22D4 (TSC-22 / Dip / Bun)
C3, C4A, C4B_2, C5, FBLN1, FBLN2 (Anaphylatoxin/fibulin)
ADRB1 (Beta 1 adrenoceptor)
DUT (Deoxyuridine triphosphate nucleotidohydrolase)
HAX1 (HS1-associating protein X-1)
KATNIP (Uncharacterised protein KIAA0556)
DNPEP (Peptidase M18)
SPATA33 (Protein of unknown function DUF4609)
LAMTOR1 (LAMTOR1/MEH1)
ELAC2 (tRNase Z endonuclease)
MCPH1 (Microcephalin, mammal)
KIAA1958, QRICH1, ZMYM2, ZMYM3, ZMYM4 (Protein of unknown function DUF3504)
PIDD1 (Peptidase S68, pidd)
BDKRB1 (Bradykinin receptor B1)
MZT1 (Protein of unknown function DUF3743)
B4GALNT3, B4GALNT4, PKHD1L1 (PA14)
TRAF2 (TNF receptor-associated factor 2)
VRTN (Transposase IS3/IS911family)
NEFH (Protein of unknown function DUF1388)
KICS2 (Protein of unknown function DUF2003)
S100A4 (Protein S100-A4)
CENPN (Centromere protein N)
PSAP, PSAPL1, SFTPB (Saposin)
